Set: PMC7566571-supp 075176.120 Supplemental Tables.xlsx-Supplemental Table S9-Predicted And Down In OE HAC 2
Species: Homo sapiens
Database: Enrichr library Rummagene signatures
Study: PMC7566571
Set type: gene sets mined from supplementary tables of open-access papers
Resource: https://rummagene.com/

Labelled down (12):
- SAR1A (secretion associated Ras related GTPase 1A)
- CAPZB (capping actin protein of muscle Z-line subunit beta)
- CBL (Cbl proto-oncogene)
- PAG1 (phosphoprotein membrane anchor with glycosphingolipid microdomains 1)
- SMARCC1 (SWI/SNF related BAF chromatin remodeling complex subunit C1)
- REEP5 (receptor accessory protein 5)
- FBXO33 (F-box protein 33)
- PTEN (phosphatase and tensin homolog)
- ATXN7L3B (ataxin 7 like 3B)
- MAP1LC3A (microtubule associated protein 1 light chain 3 alpha)
- RAB21 (RAB21, member RAS oncogene family)
- SDC4 (syndecan 4)
